Cardiac progenitor cell, Heart
Homo sapiens, CellMarker 2.0

Papers: Cardiac side population cells and Sca-1-positive cells. Methods in molecular biology (Clifton, N.J.) 2013 (PMID 23807786)
Tissue: Heart
Condition: normal

Marker genes (13):
- WT1 (WT1 transcription factor): company (PMID )
- KITLG (KIT ligand): reported as SCF; company (PMID )
- ETV2 (ETS variant transcription factor 2): company (PMID )
- KIT (KIT proto-oncogene, receptor tyrosine kinase): reported as CD117; company (PMID )
- TBX18 (T-box transcription factor 18): company (PMID )
- ABCG2 (ATP binding cassette subfamily G member 2 (JR blood group)): company (PMID )
- ITGB1 (integrin subunit beta 1): reported as CD29; company (PMID )
- ISLET-1: company (PMID )
- CASP3 (caspase 3): reported as SCA-1; company (PMID ); experiment (PMID 23807786)
- GATA4 (GATA binding protein 4): company (PMID )
- FUT4 (fucosyltransferase 4): reported as SSEA-1; company (PMID )
- CD34 (CD34 molecule): company (PMID )
- NKX2-5 (NK2 homeobox 5): reported as NKX2.5; company (PMID )
